# ZNF749 (zinc finger protein 749)

Organism: Homo sapiens
Source: ChEA3 tissue library, colon
Content: genes co-expressed with the factor in samples of this tissue

Co-expressed genes (300):
TTK SUZ12 DEPDC1 BUB1B HEATR1 NEIL3 ZMYM1 SLF1 SASS6 NUDT21 SUV39H2 CENPE EXO1 HNRNPR PRPF40A POLR1B MRPS30 FANCI CENPF ZNF146 CPSF3 PPAT ASPM WDHD1 NUP160
ARHGAP11A CDCA2 RFC3 MRPS27 RBBP8 DHX15 NUP205 DEPDC1B C4orf46 YARS2 PLK4 PALB2 GLO1 KNL1 CDC7 NARS2 TRIT1 NUSAP1 GRPEL2 NOC3L CDK1 NUP155 NCAPG KIF14 NUP98
KDM1A CENPQ CENPU WRN JADE3 CAND1 MCM10 CCNA2 CIP2A WDR36 CDC23 CKAP5 NCAPD3 FAM133B RFC5 KNSTRN HAUS6 DBF4 DDX21 GRSF1 BLM BUB3 SMARCAD1 DCLRE1A ANLN
NUP58 FANCB AASDHPPT NCAPG2 RIOK1 CKAP2 MCTS2 CENPA KIF23 TRIM37 ARHGAP19 RHOT1 ZUP1 TSR1 BUB1 NEDD1 PRC1 CDCA7L TMPO IARS1 KIF18A NCAPH MSH2 ALKBH1 PACC1
CSE1L PHKA1 ZW10 XPO5 PARPBP CHEK1 MTREX DNA2 MAD2L1 SART3 TOPBP1 KIF24 NAA35 ZNF770 MAK16 DLGAP5 MRPL19 CEP85 PBK THNSL1 MRPL50 ZNF367 TMX2P1 MCMBP KIF11
PINX1 ECT2 XRCC5 RACGAP1 CCDC138 NEMP1 TMEM237 POLA1 IPO11 WDR3 ZNF670 RFC4 NUF2 SUPT16H MNAT1 EEF1AKMT2 INTS7 VRK1 PLEKHA8 LSG1 NDC80 PPP1R8 TAF2 ATAD5 PRMT3
UTP18 DCAF13 PMS2 RFWD3 MSANTD4 RAD51AP1 BARD1 NUFIP1 CCNB2 GEMIN5 CENPI ASNSD1 NAA30 INTS13 ZNF473 ORC5 KIF20A ZNF286A MTFR1 MELK DLAT CCT6A SENP1 MND1 CCT4
UTP23 INTS2 PUS7 KIAA1586 WDR43 ANAPC1 ZNF887P RPE SLC39A6 CBX2 GTF3C3 NGDN USP1 YEATS4 TARS1 UTP20 CDCA4 SINHCAF NAA50 KIF4A FAM185A DTL KIF20B AHCTF1 TRUB1
MRPL30 ZRANB3 NUP88 CCT2 TXNRD3 MCM2 RIF1 DIAPH3 CDC25C IPO7 CNOT10 CCDC18 BIRC5 CEP55 RCC1 OLA1 ICE1 RLIG1 KIF15 TOP2A WDR75 ATAD2 RPS6KB1 XPOT FAM169A
ANKRD61 G2E3 ZNF280C MCM6 ABCF2 U2SURP TFAM PRIM1 KIF2C XPO1 UTP15 TIPIN PAICS PAX9 NUP35 RPF2 ZFP1 RRM1 TNPO3 XRN2 HACD3 POLR1F CEP152 FOCAD ZNF138
NAA25 VMA21 RPP40 CCT3 ABCE1 IPO5 RRP1B SNRNP48 WDCP ALKBH8 DDIAS DDX31 RP11-598P20.3 FANCM GATC KRR1 EZH2 PCGF6 TRIP13 CLPB RNF8 BRIP1 PDCD11 ERI1 RAD18
TRMT5 URB2 RP11-155G14.5 NUP54 IMPDH2 SUMO2 GMPS CDC6 XTBD1 PGM2 BTF3L4 CENPH RRN3 PLAA ZBTB33 CEP72 WDR53 CBX3 NAA15 LANCL1 TTC27 JPT2 AKAP3 SPAG5 UMPS
